Set: HALAZEPAM
Species: Homo sapiens
Database: Harmonizome dataset DGIdb Drug Targets 2026
Link: https://dgidb.org/results?searchType=drug&searchTerms=HALAZEPAM
Set type: drug
Association: protein-drug associations by data aggregation and curation
Measurement: association by data aggregation

Genes (20):
- GABRR2 (gamma-aminobutyric acid type A receptor subunit rho2)
- GABRR3 (gamma-aminobutyric acid type A receptor subunit rho3)
- GABRR1 (gamma-aminobutyric acid type A receptor subunit rho1)
- GABRG1 (gamma-aminobutyric acid type A receptor subunit gamma1)
- GABRE (gamma-aminobutyric acid type A receptor subunit epsilon)
- GABRD (gamma-aminobutyric acid type A receptor subunit delta)
- GABRB3 (gamma-aminobutyric acid type A receptor subunit beta3)
- GABRB1 (gamma-aminobutyric acid type A receptor subunit beta1)
- GABRG2 (gamma-aminobutyric acid type A receptor subunit gamma2)
- GABRP (gamma-aminobutyric acid type A receptor subunit pi)
- GABRB2 (gamma-aminobutyric acid type A receptor subunit beta2)
- GABRG3 (gamma-aminobutyric acid type A receptor subunit gamma3)
- TSPO (translocator protein)
- GABRA3 (gamma-aminobutyric acid type A receptor subunit alpha3)
- GABRA5 (gamma-aminobutyric acid type A receptor subunit alpha5)
- GABRA2 (gamma-aminobutyric acid type A receptor subunit alpha2)
- GABRA1 (gamma-aminobutyric acid type A receptor subunit alpha1)
- GABRQ (gamma-aminobutyric acid type A receptor subunit theta)
- GABRA4 (gamma-aminobutyric acid type A receptor subunit alpha4)
- GABRA6 (gamma-aminobutyric acid type A receptor subunit alpha6)
